Organism: Mus musculus
Source: miEAA, miRBase Seed family mature

microRNAs (1):
- mmu-miR-6976-3p

microRNA set: UCUCCCU
